very-low-density lipoprotein particle remodeling
Rattus norvegicus, Gene Ontology annotations

The acquisition, loss or modification of a protein or lipid within a very-low-density lipoprotein particle, including the hydrolysis of triglyceride by hepatic lipase or lipoprotein lipase and the subsequent loss of free fatty acid.

Identifier: GO:0034372
Synonyms: VDL remodeling; VDL remodelling; very-low-density lipoprotein particle remodelling
Parent terms: is a triglyceride-rich lipoprotein particle remodeling
Aspect: biological process
Evidence codes: IBA biological aspect of ancestor; IDA direct assay; IEA electronic annotation; ISO sequence orthology

Genes annotated directly (6):
- Apoe (apolipoprotein E): involved in, ISO
- Lcat (lecithin cholesterol acyltransferase): involved in, IEA; ISO
- Lipc (lipase C, hepatic type): involved in, IDA PMID:6791934; ISO
- Lpl (lipoprotein lipase): involved in, IBA; ISO
- Apoh (apolipoprotein H): involved in, ISO
- Apoa4 (apolipoprotein A4): involved in, IEA; ISO
